Organism: Candida tropicalis MYA-3404
Source: Gene Ontology annotations
Aspect: molecular function
Evidence codes: IEA electronic annotation

Genes annotated directly (1):
- FAD3 (Fad3p): enables, IEA

GO term: omega-3 fatty acid desaturase activity
Catalysis of the introduction of an omega-3 double bond into the fatty acid hydrocarbon chain.
Identifier: GO:0042389
Parent terms: is a oxidoreductase activity, acting on paired donors, with incorporation or reduction of molecular oxygen
